Organism: Homo sapiens
Source: Blood transcription modules (Li and others, 2014)

Genes (19):
- DTD2 (D-aminoacyl-tRNA deacylase 2)
- DNAAF10 (dynein axonemal assembly factor 10)
- ALDH18A1 (aldehyde dehydrogenase 18 family member A1)
- ALG8 (ALG8 alpha-1,3-glucosyltransferase)
- TMEM218 (transmembrane protein 218)
- TCHP (trichoplein keratin filament binding)
- HIKESHI (heat shock protein nuclear import factor hikeshi)
- HIBCH (3-hydroxyisobutyryl-CoA hydrolase)
- ALDH6A1 (aldehyde dehydrogenase 6 family member A1)
- HIBADH (3-hydroxyisobutyrate dehydrogenase)
- POP5 (POP5 ribonuclease P/MRP subunit)
- ACADM (acyl-CoA dehydrogenase medium chain)
- DNAJA3 (DnaJ heat shock protein family (Hsp40) member A3)
- MCCC2 (methylcrotonyl-CoA carboxylase subunit 2)
- EIF2B3 (eukaryotic translation initiation factor 2B subunit gamma)
- TIMMDC1 (translocase of inner mitochondrial membrane domain containing 1)
- PUS7 (pseudouridine synthase 7)
- SMARCAL1 (SNF2 related chromatin remodeling annealing helicase 1)
- NDUFA8 (NADH:ubiquinone oxidoreductase subunit A8)

Module: mitochondrial cluster (M235)
